# GO0001516 prostaglandin biosynthetic process

Organism: Rattus norvegicus
Source: miEAA, miRWalk GO mature

microRNAs (1):
- rno-miR-290
